Organism: Homo sapiens
Source: Harmonizome dataset GO Molecular Function Annotations 2015
Set type: molecular function

Genes (3):
- LRPAP1 (LDL receptor related protein associated protein 1)
- ASGR1 (asialoglycoprotein receptor 1)
- ASGR2 (asialoglycoprotein receptor 2)

Set: asialoglycoprotein receptor activity
Receiving an asialoglycoprotein, and delivering the asialoglycoprotein into the cell via endocytosis. An asialoglycoprotein is a plasma glycoproteins from which the terminal sialic acid residue on their complex carbohydrate groups has been removed. The asialoglycoprotein receptor recognizes the terminal galactose and N-acetylgalactosamine units of the asialoglycoprotein, the receptor-ligand complex is internalized and transported to a sorting organelle where disassociation occurs before the receptor is recycled to the cell membrane. (Gene Ontology, GO_0004873)
Link: http://amigo.geneontology.org/amigo/term/GO:0004873
